AP-type membrane coat adaptor complex
Sus scrofa, Gene Ontology annotations

Any of several heterotetrameric complexes that link clathrin (or another coat-forming molecule, as hypothesized for AP-3 and AP-4) to a membrane surface; they are found on coated pits and coated vesicles, and mediate sorting of cargo proteins into vesicles. Each AP complex contains two large (a beta and one of either an alpha, gamma, delta, or epsilon) subunits (110-130 kDa), a medium (mu) subunit (approximately 50 kDa), and a small (sigma) subunit (15-20 kDa).

Identifier: GO:0030119
Parent terms: is a membrane protein complex; part of membrane coat
Child terms with annotated genes: AP-3 adaptor complex (8); AP-4 adaptor complex (4); clathrin adaptor complex (30); AP-5 adaptor complex (1)
Aspect: cellular component
Evidence codes: IBA biological aspect of ancestor; IEA electronic annotation

Genes annotated directly (3):
- AP5B1 (adaptor related protein complex 5 subunit beta 1): part of, IBA; IEA
- AP5S1 (adaptor related protein complex 5 subunit sigma 1): part of, IEA; IBA
- AP5M1 (adaptor related protein complex 5 subunit mu 1): part of, IBA

Further genes annotated to more specific terms (38):
AFTPH, AP1B1, AP1G1, AP1G2, AP1M1, AP1M2, AP1S1, AP1S2, AP1S3, AP2A1, AP2A2, AP2B1, AP2M1, AP2S1, AP3B1, AP3B2, AP3D1, AP3M1, AP3M2, AP3S1, AP3S2, AP4B1, AP4E1, AP4M1, AP4S1,
AP5Z1, ARCN1, CLBA1, EPS15, FCHO1, FCHO2, PPP1R21, SGIP1, SLC18A3, STON2, TBC1D5, VPS11, VPS18
